Disease: developmental and epileptic encephalopathy 98
Species: Homo sapiens
Database: GenCC gene-disease validity submissions
Identifier: MONDO:0030472

Genes (1):
- ATP1A2 (ATPase Na+/K+ transporting subunit alpha 2): strong (autosomal dominant, Ambry Genetics); strong (autosomal dominant, Labcorp Genetics (formerly Invitae)) PMID:27864847 PMID:28135719; moderate (autosomal dominant, G2P) PMID:33493807; strong (autosomal dominant, PanelApp Australia) PMID:33880529
